Set: Neurofibrosarcoma
Species: Homo sapiens
Database: Enrichr library DisGeNET
Set type: genes associated with a disease
Resource: https://www.disgenet.org

Genes (16):
- SYN1 (synapsin I)
- HTRA1 (HtrA serine peptidase 1)
- IL4 (interleukin 4)
- MAP2K1 (mitogen-activated protein kinase kinase 1)
- ILF3 (interleukin enhancer binding factor 3)
- SH3PXD2A (SH3 and PX domains 2A)
- TSC1 (TSC complex subunit 1)
- NRAS (NRAS proto-oncogene, GTPase)
- TP53 (tumor protein p53)
- MXI1 (MAX interactor 1, dimerization protein)
- TCL1B (TCL1 family AKT coactivator B)
- NF1 (neurofibromin 1)
- BRAF (B-Raf proto-oncogene, serine/threonine kinase)
- PTPN11 (protein tyrosine phosphatase non-receptor type 11)
- MTG1 (mitochondrial ribosome associated GTPase 1)
- G6PD (glucose-6-phosphate dehydrogenase)
